Disease: microcephaly, short stature, and limb abnormalities
Species: Rattus norvegicus
Database: Rat Genome Database disease ontology annotations
Description: An osteochondrodysplasia that is characterized by intrauterine growth retardation, microcephaly, variable short stature, and limb abnormalities mainly affecting the upper limb and radial ray and that has material basis in homozygous or compound heterozygous mutation in the DONSON gene on chromosome 21q22. Biallelic mutation in the DONSON gene can also cause microcephaly-micromelia syndrome, a more severe disorder that usually results in intrauterine or perinatal death.
Identifier: DOID:0081431
Synonyms: DONSON-related microcephaly-short stature-limb abnormalities spectrum; MISSLA
Parent terms: is a autosomal recessive disease; is a osteochondrodysplasia; is a Musculoskeletal Abnormalities
Evidence codes: ISO sequence orthology

Genes annotated directly (1):
- Donson (DNA replication fork stabilization factor DONSON): ISO from OMIM; ISO from ClinVar PMID:25741868
